Organism: Homo sapiens
Source: Harmonizome dataset HPO Gene-Disease Associations
Set type: phenotype
Association: gene-phenotype associations by mapping disease genes to disease phenotypes
Measurement: association by data aggregation

Genes (65):
ACAN, AGPS, ALPL, ARSB, ASXL1, B3GLCT, BMPER, BMPR1B, CANT1, CHST3, COG1, COL11A1, COL11A2, COL1A1, COL1A2, COL2A1, COMP, CRTAP, DDR2, DHCR24, DLL3, DYM, EVC, EVC2, FGFR1,
FGFR3, FLNB, GALNS, GDF5, GLB1, GNPAT, GPC6, HDAC6, HSPG2, IFT122, IFT80, IHH, INPPL1, LBR, MATN3, MMP13, NKX3-2, NPR2, P3H1, PCNT, PCYT1A, PEX7, POC1A, PPIB, PRKAR1A,
RAB33B, RMRP, RNU4ATAC, SHOX, SLC26A2, SLC35D1, SMARCAL1, SOX9, TBX15, TRAPPC2, TRIP11, TRPV4, WDR35, WNT5A, WNT7A

Gene set: disproportionate short stature
A kind of short stature in which different regions of the body are shortened to differing extents. (Human Phenotype Ontology, HP_0003498)
Link: http://compbio.charite.de/hpoweb/showterm?id=HP:0003498
